# MP_INCREASED_INTERLEUKIN_6_SECRETION

Organism: Mus musculus
Source: MSigDB 2026.2.Mm, Mammalian Phenotype Ontology

increase in the production or release of a cytokine that stimulates the growth and differentiation of B-cells and is also a growth factor for hybridomas and plasmacytomas, and is produced by many different cells including T-cells, monocytes and fibroblasts

Members (94):
Tnfaip8, Mir146, Mbtps1, Aire, Cblb, Il6st, Pglyrp2, B3gnt2, Pik3cg, Nckap1l, Rnf122, Zc3h12d, Tmem106a, Map4k1, Bag4, Sod1, Marchf2, Il17b, Ddx46, Clec4d, Pglyrp1, Stk38, Ikbkg, Irak3, Socs4,
Fos, Tnip1, Pbk, Dpp3, Pomc, Il19, Gstt2, Pld3, Tnfaip8l2, Usp13, Usp18, Hspa1b, Adora2b, Tbk1, Tnfrsf1a, Mmp28, Ash1l, Ing4, Atg9a, Cd44, Il12rb2, Tlr8, N4bp1, Ncoa3, Prkcd,
Alox8, Apoe, Sigirr, Rhbdd3, Lepr, Zc3h12a, Mog, Slc37a2, Clec4n, Spink7, Arrb2, Lgals3, Hspb1, Smcr8, Rhbdd1, Rabgef1, Ifngr1, Pglyrp4, Ido1, Usp49, Dusp4, Dmd, Nlrx1, Nfkbid, Slpi,
Acp1, Rnf39, Usp25, Tyrobp, Trpv1, Dusp1, Gpr108, Trafd1, Prdx5, Il17ra, Trim8, Tank, Gnptab, Grn, Pglyrp3, Notch2, Fam76b, Ppargc1a, Lep

Exact source: MP:0008705
